Organism: Homo sapiens
Source: Enrichr library CellMarker 2024
Set type: marker genes of a cell type
Resource: http://bio-bigdata.hrbmu.edu.cn/CellMarker/

Genes (17):
ITGAE TOP2A LY75 CD40 LAMP3 BATF3 CD14 CD80 IL3RA CIITA LILRA4 CD86 PTPRC CD209 CD207 PTCRA SIRPA

Gene set: Dendritic Cell Epithelium Human
